Disease: SCN5A-related isolated congenital long QT syndrome
Species: Homo sapiens
Database: Orphanet rare diseases and associated genes
Identifier: ORPHA:727203
Parent terms: is a Isolated congenital long QT syndrome

Associated genes (1):
- SCN5A (sodium voltage-gated channel alpha subunit 5): disease-causing germline mutation(s) (gain of function), PMID:20301308 PMID:24093767
